# Olopatadine

Organism: Homo sapiens
Source: DSigDB
Evidence: text mining of abstracts

Genes named with it (3):
- DHX8 (DEAH-box helicase 8): PMID 24288292, 20886023, 22897580, 20412793, 22686688, 19907186
- IL13 (interleukin 13): PMID 22032416, 20443650, 20482305, 23663473, 20406593, 21352639
- NGF (nerve growth factor): PMID 20453552, 20407268, 19969104, 22053310, 20885908
